Gene list: ephrin
Organism: Homo sapiens
Source: Harmonizome dataset GeneRIF Biological Term Annotations
Set type: biological term
Association: gene-biological term associations from literature-supported statements describing functions of genes
Measurement: association by literature curation

Genes (21):
- EFNB1 (ephrin B1)
- EPHA1 (EPH receptor A1)
- EFNA2 (ephrin A2)
- EFNA1 (ephrin A1)
- EPHA10 (EPH receptor A10)
- EGFR (epidermal growth factor receptor)
- EPHB2 (EPH receptor B2)
- EPHB4 (EPH receptor B4)
- EPHA4 (EPH receptor A4)
- RHBDL2 (rhomboid like 2)
- EPHA3 (EPH receptor A3)
- EFNB3 (ephrin B3)
- INPPL1 (inositol polyphosphate phosphatase like 1)
- ADAM10 (ADAM metallopeptidase domain 10)
- ELAVL1 (ELAV like RNA binding protein 1)
- EFNA4 (ephrin A4)
- EPHA2 (EPH receptor A2)
- CBL (Cbl proto-oncogene)
- EFNB2 (ephrin B2)
- P2RY12 (purinergic receptor P2Y12)
- EPHB3 (EPH receptor B3)
